Organism: Xenopus laevis
Source: Gene Ontology annotations
Aspect: biological process
Evidence codes: ISS sequence or structural similarity

Genes annotated directly (1):
- tmem98.L (transmembrane protein 98 L homeolog): acts upstream of or within, ISS

GO term: negative regulation of protein processing
Any process that decreases the rate, frequency or extent of protein maturation by peptide bond cleavage.
Identifier: GO:0010955
Synonyms: negative regulation of protein maturation by peptide bond cleavage
Parent terms: is a negative regulation of proteolysis; is a regulation of protein processing; is a negative regulation of protein maturation
Regulates: negatively regulates protein processing
